Organism: Gallus gallus
Source: miEAA, miRBase Seed family mature

microRNAs (2):
- gga-miR-12279-3p
- gga-miR-6567-3p

microRNA set: GCAGCGC
